Organism: Homo sapiens
Source: Harmonizome
curated annotations of genes with biological processes

AP1G1, HLA-F, KLRC2, LAMP1 (regulation of natural killer cell degranulation; Any process that modulates the frequency, rate, or extent of natural killer cell degranulation. (Gene Ontology, GO_0043321))
NF2 (Schwann cell proliferation; The multiplication or reproduction of Schwann cells, resulting in the expansion of their population. Schwann cells are a type of glial cell in the peripheral nervous system. (Gene Ontology, GO_0014010))
HCCS (cytochrome c-heme linkage)
ADK, GART, GMPS, PFAS, RFK (ribonucleoside monophosphate biosynthetic process; The chemical reactions and pathways resulting in the formation of a ribonucleoside monophosphate, a compound consisting of a nucleobase linked to a ribose sugar esterified with phosphate on the sugar. (Gene Ontology, GO_0009156))
NT5C, NT5M (deoxyribose phosphate catabolic process; The chemical reactions and pathways resulting in the breakdown of deoxyribose phosphate, the phosphorylated sugar 2-deoxy-erythro-pentose. (Gene Ontology, GO_0046386))
AFMID, IDO1, IDO2, KYNU, TDO2 (tryptophan catabolic process to kynurenine; The chemical reactions and pathways resulting in the breakdown of tryptophan into other compounds, including kynurenine. (Gene Ontology, GO_0019441))
KASH5, NUP98 (telomere localization; Any process in which a telomere is transported to, and/or maintained in, a specific location. (Gene Ontology, GO_0034397))
EYA2, HOXA11, PAX2, SIX2 (mesodermal cell fate specification; The cell fate determination process in which a cell becomes capable of differentiating autonomously into a mesoderm cell in an environment that is neutral with respect to the developmental pathway; upon specification, the cell fate can be reversed. (Gene Ontology, GO_0007501))
ELAC2 (tRNA 3'-trailer cleavage, endonucleolytic; Endonucleolytic cleavage of the 3'-end of the pre-tRNA as part of the process of generating the mature 3'-end of the tRNA. (Gene Ontology, GO_0034414))
CNTNAP2 (limbic system development; The progression of the limbic system over time from its initial formation until its mature state. The limbic system is a collection of structures in the brain involved in emotion, motivation and emotional aspects of memory. (Gene Ontology, GO_0021761))
HDC, PRG3 (histamine biosynthetic process; The chemical reactions and pathways resulting in the formation of histamine, a physiologically active amine, found in plant and animal tissue and released from mast cells as part of an allergic reaction in humans. (Gene Ontology, GO_0001694))
GOT1, GOT1L1 (aspartate biosynthetic process; The chemical reactions and pathways resulting in the formation of aspartate, the anion derived from aspartic acid, 2-aminobutanedioic acid. (Gene Ontology, GO_0006532))
EPO (regulation of erythrocyte apoptotic process; Any process that modulates the frequency, rate or extent of erythrocyte apoptotic process. (Gene Ontology, GO_1902250))
KAT7, MDM2, RPL17, TP53 (response to actinomycin D)
BMPR1B, BMPR2, EIF2AK3, SOX9, SULF1, SULF2 (chondrocyte development; The process whose specific outcome is the progression of a chondrocyte over time, from its commitment to its mature state. Chondrocyte development does not include the steps involved in committing a chondroblast to a chondrocyte fate. (Gene Ontology, GO_0002063))
CDYL (regulation of peptidyl-lysine crotonylation)
CEP120, CEP295 (positive regulation of centrosome duplication; Any process that increases the frequency, rate or extent of centrosome duplication. Centrosome duplication is the replication of a centrosome, a structure comprised of a pair of centrioles and peri-centriolar material from which a microtubule spindle apparatus is organized. (Gene Ontology, GO_0010825))
SPHK1 (regulation of endosomal vesicle fusion)
SCP2 (lipid hydroperoxide transport; The directed movement of a lipid hydroperoxide into, out of or within a cell, or between cells, by means of some agent such as a transporter or pore. (Gene Ontology, GO_1901373))
NR1H4 (regulation of nitrogen cycle metabolic process; Any process that modulates the frequency, rate or extent of nitrogen cycle metabolic process. (Gene Ontology, GO_1903314))
MT3, NUPR1 (negative regulation of necrotic cell death; Any process that decreases the rate, frequency or extent of necrotic cell death. Necrotic cell death is a cell death process that is morphologically characterized by a gain in cell volume (oncosis), swelling of organelles, plasma membrane rupture and subsequent loss of intracellular contents. (Gene Ontology, GO_0060547))
SLC29A1, SLC29A2, SLC43A3 (hypoxanthine transport)
BRMS1, MYBBP1A, PTRH2, SIK1, TLE5 (positive regulation of anoikis; Any process that activates or increases the frequency, rate or extent of anoikis. (Gene Ontology, GO_2000210))
DDI2 (regulation of nucleoside transport; Any process that modulates the frequency, rate or extent of the directed movement of a nucleoside into, out of or within a cell, or between cells, by means of some agent such as a transporter or pore. (Gene Ontology, GO_0032242))
AMH, SPAM1, ZP3 (regulation of ovarian follicle development; Any process that modulates the frequency, rate or extent of ovarian follicle development. (Gene Ontology, GO_2000354))
GARS1, KARS1 (diadenosine tetraphosphate biosynthetic process; The chemical reactions and pathways resulting in the formation of diadenosine tetraphosphate, a derivative of the nucleoside adenosine with four phosphate groups attached. (Gene Ontology, GO_0015966))
MAPKAP1, PINK1, PRR5, PRR5L, RICTOR, SYAP1 (TORC2 signaling; A series of intracellular molecular signals mediated by TORC2; TOR (rapamycin-insensitive companion of TOR) in complex with at least Rictor (regulatory-associated protein of TOR), or orthologs of, and other signaling components. (Gene Ontology, GO_0038203))
ACADL (amino-acid betaine catabolic process; The chemical reactions and pathways resulting in the breakdown of any betaine, the N-trimethyl derivative of an amino acid. (Gene Ontology, GO_0006579))
APP, GRN, LRP1, PSEN1 (astrocyte activation involved in immune response)
ADCK1, CHCHD10, OMA1, PINK1 (regulation of cristae formation)

Collection: GO Biological Process Annotations 2023
